cleavage furrow rim
Drosophila melanogaster, Gene Ontology annotations

The part of the cleavage furrow closest to the cell surface.

Identifier: GO:0090688
Parent terms: is a cellular anatomical structure; part of cleavage furrow
Aspect: cellular component
Evidence codes: IDA direct assay

Genes annotated directly (2):
- cyst (cysts): is active in, IDA PMID:36917931
- Rho1 (Rho1): is active in, IDA PMID:36917931
